CISAPRIDE
Homo sapiens, Harmonizome dataset DGIdb Drug Targets 2026

The amide resulting from formal condensation of 4-amino-5-chloro-2-methoxybenzoic acid with cis-1-[3-(4-fluorophenoxy)propyl]-3-methoxypiperidin-4-amine. It has been used (as its monohydrate or as its tartrate) for the treatment of gastro-oesophageal reflux disease and for non-ulcer dyspepsia, but its propensity to cause cardiac arrhythmias resulted in its complete withdrawal from many countries, including the U.K., and restrictions on its use elsewhere. (Chemical Entities of Biological Interest Ontology, CHEBI_3720)

Link: https://dgidb.org/results?searchType=drug&searchTerms=CISAPRIDE
Set type: drug
Association: protein-drug associations by data aggregation and curation
Measurement: association by data aggregation

Genes (4):
PPY, HTR4, SCN5A, KCNH2
